Organism: Mus musculus
Source: miEAA, miRWalk Pathways mature

microRNAs (15):
- mmu-miR-425-5p
- mmu-miR-15a-5p
- mmu-miR-34b-5p
- mmu-miR-541-5p
- mmu-miR-133a-5p
- mmu-miR-324-3p
- mmu-miR-19b-3p
- mmu-miR-124-3p
- mmu-miR-301b-3p
- mmu-miR-17-5p
- mmu-miR-133a-3p
- mmu-miR-155-5p
- mmu-miR-206-3p
- mmu-miR-200a-3p
- mmu-miR-362-5p

microRNA set: P00007 Axon guidance mediated by semaphorins
